Gene set: CAPAN1
Species: Homo sapiens
Database: Harmonizome dataset DepMap CRISPR Gene Dependency
Link: https://depmap.org/portal/cell_line/ACH-000354
Set type: cell line
Association: gene-cell line associations by sensitivity of cell line to gene knockdown
Measurement: relative cell proliferation

Genes (1314):
NEUROD4, SLC7A2, CELA3B, INSL4, KNOP1, SLC36A4, KCNK10, SMPDL3A, FAM47A, VIPR1, SMAD2, AS3MT, NUGGC, PCDHB13, TCEAL5, C1orf210, THRB, APAF1, DNAH7, BMP3, LRRC72, HELLS, PDE5A, S100A9, ARG1,
ELMOD2, E2F2, MAP9, RANBP3L, KIAA1755, MOGAT1, AOX1, HTR4, CREBRF, LARP1B, FILIP1L, FMOD, ARHGEF10, VNN2, EIF2A, DSG1, IL19, TMCO2, CYP4Z1, NAB1, KIAA1210, STX16, ZNF675, LGR5, GPR119,
CDC42BPA, TTC12, ICA1L, OSTN, SUGCT, KCNN4, FHL5, HLA-DQA1, EPHX1, SCAMP2, CSN2, ARSK, SEL1L2, ZBTB14, STARD3NL, KRTAP22-1, CISD2, THEMIS, DBH, PPP2R3A, DERL3, PRPS1L1, TSPAN8, PPP2R1B, TCEAL3,
ODC1, HHAT, TBC1D7, SLC26A9, CBLL2, GINM1, FABP2, ZNF256, ACYP1, SPMIP7, ZNF844, ACTC1, FCHSD1, TMEM207, APBB3, SDSL, C4orf33, DCSTAMP, MPPED1, ASAH1, PHF3, DIS3L2, ALDOB, DNAI2, GPR148,
WNT8A, CAPN10, C21orf91, WDR19, IFITM10, TDRD12, ARL6, MKRN2OS, ZSWIM1, ZC3H12C, KLF3, OPRK1, ZNF728, FZD3, JMJD4, DCPH1, TGFBR3, PLEKHG7, ANXA4, KRTAP25-1, OLR1, MAP1S, BLMH, GM2A, PCDHB10,
TRPC4, PSPN, ARRDC5, ZNF764, TMEM95, ATAD1, ABTB3, PNLIP, IQCF6, RFPL1, ACVR2A, LPCAT2, PPBP, ZNF552, TUT7, KCNA1, SH3BGRL2, UBD, PGBD1, OSBPL10, CUL4A, ACSM1, CDA, SPATA6L, PDIA6,
FGB, C17orf107, TRAF5, PRR14L, TMEM35A, TMEM184C, VSIG1, SLC1A4, NMU, SPACA7, FAIM, NXN, RBP7, SPIRE1, NBN, WFDC13, COXFA4L3, DTWD1, COL1A2, DUSP2, ANKS4B, SYN3, CMAS, TPTE2, ANKRD29,
CRIM1, PREP, CALHM2, CCBE1, CLCNKB, BRSK1, CACNA1H, HOXA3, PRTG, PIGR, ZNF304, KRTAP13-4, ACKR1, BAG1, ZGRF1, GPR55, DUOX1, CCDC112, ABI3, CWC27, SMCO1, FZD5, COL4A5, TRIM38, STAG3,
ZNF512, ADAM10, H3-5, RPS6KA5, RHOU, ZNF69, FUT3, GRAP2, TMIE, FAM9B, CTLA4, SFTPD, GPR180, SERPINA1, CLRN1, MYADM, APOBEC3H, EFCAB14, SLCO1B3, ABHD13, HASPIN, ZKSCAN4, ELOVL2, ACOX3, FGF10,
S100G, ATF1, PEX3, NRIP3, DMRT2, STAT1, MSGN1, FAM169A, FAM111A, NME9, KLK12, NME5, WNT7B, KRTAP1-4, CFAP96, FOXI1, KLK4, SERPINI1, OBI1, ZNF589, ZNF134, MMP19, TMCC3, PCDHGB7, VPS13C,
TUBB6, ABHD1, MAGEC2, HES2, ZNF343, SLC16A10, KRT6B, SIM1, CYP2E1, BLID, PCDHB11, MEF2A, CPSF4L, CTSK, SYCP3, IL6, CD58, ID1, ERVFRD-1, CLDN11, HMG20A, RSPRY1, IL17RE, GK5, DRC12,
ELF3, KRTAP10-10, BAALC, ZNF558, KIF20B, STX1A, PTH2, NFE2, ELAPOR2, WFDC2, RAB40AL, C1QTNF7, IGSF1, KIAA0319L, SYNJ2BP, RARG, MTPN, SPATA31E1, CRIP2, GYPA, AP2A1, TIMP2, TMEM243, FGF5, UGT1A5,
NIT1, NUDT5, NQO2, GRINA, NKAIN1, SLC35D4, RTBDN, PKNOX1, LRP11, FBXO24, NAT8, UBXN11, N4BP2L1, RPS6KA6, NDRG4, PIH1D2, DPCD, TMEM91, FRMPD2, PSME3IP1, RDX, SCGB2B2, SNCA, TMEM237, NFAM1,
RNF220, CCL3, GSX1, PARM1, RXRA, COL4A3, SELENOP, WFDC9, CSPP1, MRC2, C11orf42, UBA7, LRIF1, TNIP1, GPR139, USP21, GJA10, TAS2R14, CIB3, UPK2, RABL3, JAM2, DISP1, ASPG, ENTPD7,
WFDC8, NKIRAS1, ANKRD9, CIMIP5, CLPSL2, CCDC190, ATXN7L2, ASIC2, CPA3, KIAA0825, GNA12, WNT3A, LALBA, ACADS, EIF2D, LRIT1, C20orf141, ZDHHC15, C12orf75, RITA1, MICU2, SLF2, USP38, MPG, GLDN,
RABEP1, ZNF429, PIGT, TEX38, PPP2R5C, TRIM63, RRAGD, PTPRB, TEX19, SLC67A2, DENND4A, CKAP4, SMOC1, LRG1, HMMR, MBL2, CPVL, KCNE3, LUZP2, CA3, PLGRKT, PEMT, GBX2, DEDD, RNF208,
SUN1, TES, NETO1, CCL5, LYZL4, STMN4, KCNK1, KLHL13, ZBTB26, ART4, DTWD2, CFAP144, ZNF706, VAX2, CTHRC1, CFAP184, KDM4A, CNFN, KHK, WDR5B, PROC, HOXD10, FAM131C, SAYSD1, RSPO2,
ZNF790, NFKBIL1, SPRY2, ABHD17B, KRTAP4-5, CLYBL, FYTTD1, TMEM132A, PILRB, CYTH4, LIPJ, PIGZ, MYCBP, MCPH1, CAMK1G, CNN3, NEMF, SYCP1, TMEM167B, DYRK4, CCDC13, ZNF479, SLC10A6, PRR4, OPN1LW,
B4GALT5, UBL3, PRSS8, DCD, LMO4, PDGFRL, CCDC32, NODAL, PAH, HTR2B, UIMC1, MALSU1, ACTR1B, PLAAT2, MLNR, GH2, ZNF701, ALDH3A1, UBE2D2, ZNF697, SMIM17, TMEFF1, SLC27A1, KRTAP12-1, EHHADH,
IL1R2, IFNAR1, LRSAM1, EDC3, PRSS38, ZMYM6, SLC30A4, PPM1M, TMEM129, KLRF2, KRT6A, SMIM9, PSG9, SNX14, CA8, STEAP2, MTCH1, SH3D19, TMEM267, TRO, P2RX6, JMY, TAS2R60, NAP1L1, MIF,
PILRA, CIMIP6, FSBP, HIC1, MATCAP2, GNA14, H4C5, KRT72, ABCA8, ASB9, SERPINA3, MBOAT1, ZCWPW1, CLCF1, SPMIP2, CREB3L1, MCTP2, GALP, ZNF57, YES1, SLC35G6, CLK4, FCRL1, CD1C, TGIF1,
ZYG11B, TNS4, STRIP2, PRKCB, BTBD16, KLHDC3, ACTL6B, SYT8, STAT6, NKX6-1, GABRG2, ABTB1, SOX13, SERPINA10, ZNF181, VPS26A, CITED1, WWC1, TRIP4, ADAD1, PRR29, GPATCH11, MYLK3, KRT83, KATNAL1,
PCBD2, ZNF232, NTMT1, RPGRIP1L, C10orf53, CILP2, RALYL, LARP7, ITSN2, VTCN1, IFFO2, BMI1, PDLIM1, SLC27A6, SVEP1, CCDC150, ABHD5, CCDC60, HAVCR1, GIGYF1, AP3B2, TENT2, ZNF18, MEI1, AGTR2,
GNB2, GATA3, PRLR, RASGEF1B, CEACAM21, PTPN21, CRY2, HAX1, SDCBP, MMP25, SNCG, GABRB1, MYO6, COL2A1, GSTO2, ST14, MYO16, CBX6, COL9A2, ZC3H12A, CIMIP4, NLRC4, TMEM64, TCEAL4, DPY19L4,
UAP1L1, FAM204A, ILRUN, CLEC2A, ELMOD3, ARSB, AREL1, COQ10B, TCEA2, ADAT1, SNAI3, JPT2, CYP2C18, SPATA33, GAL3ST2, SSUH2, ELAVL3, TEX30, CMKLR2, CSNK2A1, GLP2R, LMAN2, ENOPH1, ASF1B, AGXT,
NDEL1, UNC79, MAGEC3, TMEM70, SOBP, FAM20A, ACADSB, TLCD5, SERPINI2, IQCJ, USHBP1, LRRK2, H3C1, SIX2, EYA1, AP1S2, FCN1, ZNF836, MINAR2, SH3TC2, HELZ, SFT2D3, NRK, ZBTB48, HOXC6,
CIP2A, PPP2R2B, COL24A1, SH3RF2, EPO, MFRP, RAVER2, C11orf58, SLC66A2, ARHGEF26, HEBP1, GRB7, TCAIM, KCTD1, GYS1, ENDOU, SPIN1, BMP15, EBAG9, CTSA, PATE2, B4GALNT4, TCEAL9, SERPINA9, ZSCAN21,
ZNF319, SMARCD2, C1orf116, GFRA3, COL19A1, FCAR, STK32C, VPS4B, IL22, PTAFR, ZNF3, TMEM215, APOF, GALR2, CNOT8, NEK4, KNCN, SMPDL3B, CXCL11, ANXA7, SLC12A7, SLC24A1, GASK1A, EPS15L1, TSLP,
CMTM5, DLEU7, CYBB, ZNF519, RAB12, OTOS, ECM2, MYL2, SC5D, FOXL2NB, CFAP276, PHF23, SUMO1, KLHL32, TMEM177, GLP1R, KHDC1L, TSC22D4, FAM13A, TBX5, EDDM3B, ADGRB2, RASD1, SLC60A1, FBXO4,
MINAR1, CAPG, BAG5, MAP1A, PPME1, SNPH, TMPRSS11F, LTK, DMTF1, KCNK2, ZCCHC12, P2RY14, RHO, CCNF, TACO1, TMEM108, MTCH2, IL18R1, CPA5, TTC39A, REXO4, MRGPRX1, NRBF2, ASXL3, ERAS,
BBX, RASSF5, NPAS4, FAM193B, ZNF714, FOXP3, TRIP6, PCDHB6, ISM2, PDIA3, RHNO1, C8orf58, CCP110, TESC, WFS1, RFWD3, FIRRM, ADGRG2, TVP23A, RTP5, CYP3A4, PHF20, CYB5R4, ZNF621, ACHE,
VGLL1, RAPGEF4, NDUFA12, IL33, AADACL3, ARHGAP9, COX15, ST8SIA1, HSPB8, RELL1, SHISAL1, IFNK, MSL2, ZNF775, COL28A1, CGREF1, ZNF394, ERICH5, ZCCHC18, SPINK8, MESP1, TRIM17, ARMH2, GLO1, GPR137B,
ZDHHC13, LDAH, DMRTA2, TBX4, FXYD5, PROSER1, KRT35, KRTAP24-1, MITD1, KRTAP6-1, DDX39A, INPP5F, IGFBP5, PAAF1, CEBPD, TMEM14C, CD300LF, MYBPC3, NDUFAF2, XBP1, CYP11B2, CXorf66, ADRA2B, P2RY13, SIAH3,
OSBPL11, MAGED1, PRDM13, ME1, CCNG1, SLC6A1, CFAP69, RIPK2, DCBLD1, CNNM1, SGMS2, IFI44L, SLC22A15, RBFA, CXCR2, PARVG, CLEC11A, FMC1, CAMSAP1, LRRN2, ABI2, HINT3, TNFRSF10C, TAS2R4, CR2,
TRIM27, PSAP, DUSP14, PVRIG, CCDC71, LRRC28, CREB1, DOK3, CD300A, CYSTM1, LYZL6, CLDN15, GJB5, FAM167A, CREB3L3, CACNB2, SIGLEC8, HOATZ, APEX2, MOGAT3, SP140, LCA5, GCH1, HPS3, SPG7,
TSEN15, FGF6, EBF2, CALB2, CACNB4, FOXD3, DCP2, MRPL42, LIPM, MIMS2, TMEM170B, MIP, TMEM116, GALM, CLCA4, CRMP1, XKR4, NAV3, CCL1, CA10, NAT16, DPP3, TNFSF4, TOGARAM2, HMCES,
SLC26A3, TMPO, TYR, STYXL1, KRT14, APH1B, GCNA, NDUFA5, POPDC2, IDI1, EPHB1, ZNF182, AGL, BOD1L1, MBOAT2, PSG3, INIP, EXD2, TBCCD1, CXCL10, CLMB, PADI3, FOXB2, LHX5, TUBB2A,
KRTAP9-6, USP49, ABCG4, VNN1, ZBTB2, PHF19, ERICH1, MUC15, WDFY2, PBXIP1, PRSS55, TMEM147, SPINT2, UTS2R, CD37, ATP6V1C2, HPRT1, RNF186, RFXANK, TOP3B, FBXO43, VPS13B, ANKRD33, CYFIP1, TUBG2,
FBXO41, SLC22A14, DEFB129, PCDHGA10, DTHD1, CCHCR1, SLC17A8, FAM209A, NRIP2, AKR1B15, IL17F, SREK1IP1, FSTL4, ZFYVE21, IL20RB, MALL, SSX1, EYA2, GDAP1, ACTRT2, KLF1, ETAA1, LIG1, LMOD2, ASPM,
KLK2, NTM, PABPN1L, HERC5, TMEM212, FOXP4, HCAR2, FCMR, DENND6A, KRTAP20-1, EIF5AL1, CAMTA2, CAVIN2, MYOF, TLX3, ATP2C2, ARSI, TTC19, POLI, IL38, KIF13A, RNF138, SNURF, AMH, ASS1,
KIAA1586, GNA11, CBY3, MRGPRE, FAM114A2, SHOC2, GBP6, CIRBP, EVC, FGF2, PFKFB1, FAM43B, TMEM175, TMEM100, MTF2, LRRC17, ADRB1, GPR37L1, CLPS, PLEKHF1, MLEC, INPP5A, ARHGEF10L, SULT1A1, GNRH2,
SELENOM, LRRC23, TBC1D14, APOL2, CLC, TCL1A, CEP112, NSMCE4A, DBNDD1, CYP2C19, BROX, GIP, GNAQ, HLA-DQB2, ZNF350, VSTM1, STAU1, KLK7, RPRD2, SPMIP3, FEZF2, SLC22A23, BTG2, LCT, GARIN1A,
BSPH1, RGR, LRRC3C, TIGAR, KLF17, NKTR, EIF4H, RIDA, ZNF233, CDH1, DSCAML1, AHNAK, OPTC, PHEX, CLEC6A, H1-0, PSG1, SPMIP4, PIGW, LRRC8E, SCGB2A2, APOE, SIRPG, DEFB128, PRSS58,
HPGDS, FAM170A, ITGBL1, ANAPC13, UMOD, ASCL2, EEF1AKMT4, IGLON5, POLQ, MSLN, NPPB, KIF4B, FRRS1L, LDHD, TCAF1, DMRT1, CCDC125, MRPS18C, CAST, BTN3A1, VSTM5, BRME1, VAV2, MYBPC2, MOB3A,
TCF15, MOS, CCNJL, LYPD6B, COQ9, DUSP18, PLD3, PLAAT3, WNK3, PRR15, KLHL36, GPR27, CD300LD, PKHD1L1, EPC2, TRAF7, ARHGEF5, TEX13B, LCE1B, TM6SF1, JCHAIN, MAP4K4, NFE2L2, DDR1, IER5,
LAPTM4B, TMPRSS5, RIPPLY2, EGFR, DNALI1, OXER1, TMEM106B, SLC39A1, VPS37C, RAET1E, SPACDR, IL12RB1, TEX26, FERMT1, INHBC, H2BW1, CABIN1, MDP1, CEP57, GOLGA7B, SLC15A2, ZNF789, REV3L, ALS2, GDF6,
ST18, SECTM1, RNF215, ZFP57, NDUFA9, C18orf63, NISCH, NR2C1, CCR5, GID4, ZNF273, UBQLN3, CXXC5, FBXO22, USP51, ADGRA3, FIGNL1, COMMD8, KRTAP5-3, TRAFD1, EPB41L2, EPB41L5, TBC1D1, HCN1, SLCO5A1,
DLX3, PGLYRP2, DRD4, NBEAL1, BIRC2, PLPPR2, PRKG2, EXO5, ZDHHC7, UBE4B, MPZ, SEMG1, DEPDC1B, IQSEC3, HBP1, IREB2, UCN2, BLOC1S5, GID8, CAPN2, MEX3B, EOMES, TMEM72, DPYS, PSEN1,
HOXA1, BMP6, ZNF544, IL18BP, DCDC2, GIMAP2, ATG12, CALCB, VIL1, RNLS, UGT8, NUP210, SUOX, THRAP3, CYP26C1, GAL3ST4, PELI1, NECAP2, PRIMA1, PRR18, RNF222, RNF17, PLXNA1, UHRF2, TAFA4,
IL23R, H3-3B, STK32B, CUX2, CMTR2, ZKSCAN2, C9, GPD1L, RERGL, GEM, SALL2, TIMMDC1, SAMD9L, GPAT2, UBA6, GPATCH1, FOXE1, HLA-DQA2, ZNF684, PKIG, GRP, TMEM9B, LPCAT3, FIS1, TDRD9,
KRT20, C5, UNG, KCNG4, ZNF572, FGF13, LEFTY2, FBXO11, G6PC1, EEF2K, PPIP5K1, MPZL2, ADH7, RMND5A, SYNDIG1L, PLA2G4D, ASB2, HSPA13, HNF4G, MIX23, REX1BD, ADRA1A, CGA, YAP1, FAM178B,
EMP2, HLA-DQB1, UBALD2, LRIT2, RASL12, WDR41, ALDH5A1, SPANXN3, HAS2, TNXB, LIMK1, PRF1, SLC6A15, API5, UBL4A, CASZ1, SLC35H1, CEP104, METTL25B, RBIS, HS6ST3, HLA-DMB, NAP1L4, PLSCR2, ZNF556,
LDHAL6B, CYLD, POLR3D, FCER1A, TNFRSF6B, DGAT2, CCKAR, MAGEC1, GCNT1, HTR5A, KRT73, CELF1, GRIA1, PATE1
